# hsa-miR-4774-5p

Organism: Homo sapiens
Source: Enrichr library TargetScan microRNA 2017
Set type: predicted targets of a microRNA
Resource: http://www.targetscan.org/

Genes (1845):
A1CF, AADACL4, AAK1, AARS2, ABCA10, ABCA13, ABCC9, ABCD2, ABHD17B, ABHD4, ABL2, ACBD5, ACER2, ACER3, ACO1, ACOT12, ACOX1, ACP2, ACVR2B, ADAM12, ADAMTS17, ADAMTS18, ADAMTS3, ADCY7, ADIPOQ,
ADIPOR2, ADORA1, AFAP1L1, AFDN, AFF2, AGFG2, AGPAT1, AGPAT3, AGPAT5, AGPS, AIF1L, AIRIM, AK2, AK9, AKAP11, AKAP12, AKAP5, AKAP8, AKIRIN2, AKR1C3, ALPK3, AMACR, AMD1, AMIGO2, AMMECR1,
AMOTL1, ANGPT1, ANK2, ANKH, ANKHD1, ANKIB1, ANKLE2, ANKRD17, ANKRD28, ANKRD29, ANKRD33B, ANKRD34C, ANKRD40, ANKRD44, ANKRD49, ANKS3, ANO10, AP1S3, AP2B1, AP3M2, AP4E1, AP5M1, AP5S1, APBA1, APBB2,
APLF, APOBEC3A, APOL6, APOOL, AQP2, ARAP3, ARB2A, ARHGAP1, ARHGAP18, ARHGAP21, ARHGAP24, ARHGAP29, ARHGAP31, ARHGAP5, ARHGEF15, ARHGEF9, ARID5B, ARIH1, ARL11, ARL14EP, ARL17A, ARL4D, ARL5B, ARL8A, ARMC6,
ARNT, ARNT2, ARRDC3, ARSD, ARSF, AS3MT, ASAP2, ASB1, ASB16-AS1, ASB6, ASF1A, ASXL2, ATF5, ATL2, ATMIN, ATP10D, ATP11A, ATP1B4, ATP2B1, ATP5F1A, ATP6V0A2, ATP6V1A, ATP6V1B2, ATP6V1C1, ATP7A,
ATP8B4, ATRAID, ATRX, ATXN1, ATXN1L, ATXN3, ATXN7, AVIL, B3GALT4, B3GALT5, B3GLCT, B3GNT3, BACH2, BAG1, BAG4, BAG5, BARD1, BAZ1B, BBOF1, BBX, BCCIP, BCL11A, BCL11B, BCL2L11, BCL2L15,
BCL3, BCL9L, BCLAF1, BCLAF3, BEND3, BEND6, BEND7, BHLHE41, BHMT2, BID, BMP3, BMP6, BMPR2, BNC1, BNC2, BORCS5, BPTF, BRD4, BRWD1, BRWD3, BTBD7, BTBD9, BTG1, BTN3A2, BTNL9,
BTRC, C11orf87, C11orf91, C16orf82, C18orf63, C19orf12, C1GALT1, C1orf141, C1orf21, C1orf216, C1orf226, C1orf35, C1QTNF3, C1QTNF7, C21orf91, C3orf18, C3orf62, C3orf70, C4orf33, C5orf22, C8orf44-SGK3, C9, CA7, CAB39, CABLES1,
CACNA1E, CACNA2D2, CADM2, CADM4, CALCA, CALCRL, CALHM1, CALM2, CALN1, CAMK4, CAMSAP2, CAPN14, CAPRIN1, CARINH, CASC3, CASD1, CASP12, CASP3, CASP8, CASP8AP2, CASZ1, CBFB, CBL, CBLL1, CBR4,
CBX2, CBX3, CBX4, CBX5, CCAR2, CCBE1, CCDC112, CCDC120, CCDC13, CCDC14, CCDC149, CCDC170, CCDC43, CCDC50, CCDC68, CCDC93, CCHCR1, CCND1, CCNDBP1, CCNG2, CCNT2, CCR1, CCSER1, CD302, CD34,
CD4, CD7, CD80, CD8B, CDC25A, CDC25B, CDC42BPB, CDC42EP1, CDC42SE1, CDCA5, CDH2, CDK1, CDK12, CDK16, CDK17, CDK18, CDKN2B, CDS2, CEBPG, CELF1, CELF2, CELF5, CEMIP2, CENPN, CEP104,
CEP126, CEP19, CEP20, CEP41, CEP76, CERKL, CETN1, CFAP65, CFLAR, CHCHD4, CHD4, CHDH, CHIC1, CHM, CHMP2B, CHRAC1, CHRDL1, CHRNA1, CHRNG, CHSY1, CIMAP3, CIRSR, CISD2, CKAP4, CLDN16,
CLDND1, CLEC12B, CLEC2B, CLEC2D, CLEC5A, CLHC1, CLIC6, CLMN, CLOCK, CLTC, CLU, CNOT4, CNTF, CNTLN, CNTNAP2, COBLL1, COIL, COL11A1, COLGALT2, COMMD8, COPS2, COQ9, CORO1C, CORO2A, COX10,
COX18, COXFA4, CPEB4, CPLANE1, CPLX2, CPNE3, CPSF7, CPTP, CRAMP1, CRB1, CRBN, CRCP, CREB1, CREB5, CRHBP, CRHR1, CRIM1, CRISP2, CRISPLD1, CRPPA, CS, CSNK1A1L, CSNK1G1, CSPG5, CSRNP3,
CSTB, CTDP1, CTDSP1, CTNND1, CTNND2, CTTNBP2, CTXN2, CUL3, CUX1, CX3CR1, CXCL12, CXCL17, CXCL3, CXorf38, CYB5R3, CYFIP1, CYP20A1, CYP27C1, CYP4F2, CYP4F3, CYRIA, DACH1, DBF4, DBT, DCAF7,
DCAF8L1, DCP1A, DCP2, DCUN1D4, DCUN1D5, DCX, DDAH1, DDHD1, DDX21, DDX6, DEF6, DEK, DENND11, DESI1, DESI2, DHFR, DHRS12, DICER1, DIO2, DIPK2A, DIPK2B, DIXDC1, DLGAP2, DLX3, DMP1,
DNAAF19, DNAAF6, DNAJB12, DNAJB5, DNAJC16, DNAJC21, DNAJC3, DNAL1, DNM1, DNM3, DOCK3, DOCK4, DOCK7, DPH3, DPH6, DPP3, DPY19L1, DPY19L2, DRD2, DRD5, DSCR4, DSTYK, DTWD2, DUSP1, DUSP19,
DUSP7, DUT, DUXA, DYNC1H1, DYNC1LI2, DYNLL1, DZIP1, E2F7, EARS2, EBF3, EBLN2, EDA2R, EDEM1, EEF2K, EEIG1, EFCAB13, EGF, EHD3, EIF2S3, EIF4EBP2, EIF5, EIF5A2, ELF2, ELL2, ELMOD3,
ELOVL7, EMCN, EML6, EMX2, EN2, ENAH, ENPEP, ENPP1, ENTPD1, EOGT, EP300, EPHA3, ERC1, ERCC4, ERCC6L2, EREG, ESCO1, ESPN, ESR1, ESYT3, ETFRF1, ETV6, ETV7, EVI5, EVPLL,
EWSR1, EXD2, EYA1, EYS, F2R, F5, FAAP20, FABP2, FAM107A, FAM110B, FAM114A1, FAM124A, FAM131B, FAM133A, FAM13A, FAM163A, FAM199X, FAM20B, FAM220A, FAM222A, FAM3B, FAM53B, FAM76A, FAM81A, FAM81B,
FARP1, FARSB, FAT3, FAXDC2, FBXL20, FBXO27, FBXO32, FBXO41, FBXO7, FBXO8, FBXW2, FBXW4, FCGR2A, FCRLA, FERMT1, FERMT2, FGF12, FGF14, FGFR1, FGFR4, FIP1L1, FKBP5, FKTN, FMO5, FNDC3B,
FOXA1, FOXI2, FOXM1, FOXP2, FPGT, FPGT-TNNI3K, FPR3, FREM1, FREM2, FRMD4A, FRMD8, FRMPD2, FRS2, FRZB, FSTL4, FXR1, FYCO1, FZD3, G3BP2, GAB2, GABARAPL2, GABRA6, GABRG1, GABRR1, GAL3ST1,
GAL3ST3, GALK2, GANC, GARIN5B, GAS2L1, GATA3, GATD1, GCA, GCNT2, GDAP2, GDF6, GDNF, GET4, GFAP, GFPT1, GGA2, GIMAP1, GIN1, GIPC3, GJA5, GJB1, GJC1, GK5, GLIPR1L2, GLIPR2,
GLIS2, GLO1, GLRA2, GNA13, GNG12, GNG4, GNL1, GNL3L, GNPNAT1, GNPTAB, GOLGA7B, GOLM2, GORASP1, GOSR1, GOSR2, GPATCH8, GPBAR1, GPNMB, GPR107, GPR12, GPR137C, GPR158, GPR160, GPR171, GPR26,
GPR3, GPR65, GPRC5B, GPRIN3, GPSM3, GPX8, GREB1, GREM1, GRIA2, GRIA4, GRID2IP, GRIK2, GRIK3, GRM5, GRSF1, GTF2A2, GTF2H5, GTF2I, GTPBP1, GUCY2D, GXYLT1, H2AX, H2AZ2, H2BC21, HAP1,
HAUS3, HBEGF, HBP1, HDAC2, HDX, HECTD3, HELZ, HEMK2, HERC4, HERPUD2, HEXIM1, HEYL, HFE, HIF1A, HIF3A, HINT3, HLF, HM13, HMCN1, HNMT, HNRNPA1, HNRNPA3, HNRNPK, HOMEZ, HOOK1,
HPCAL4, HPSE, HS2ST1, HS6ST3, HSD11B1, HSD3B1, HSDL2, HTR2C, HTR7, HUNK, HVCN1, HYAL2, IBA57, ICA1L, ICE2, ID2, ID4, IFNA13, IFRD1, IFT22, IFT54, IGF2BP1, IGSF10, IHO1, IKZF1,
IL10RB, IL12B, IL1RAP, IL20RA, IL21R, IL2RA, IL33, IL6R, IL6ST, ILF3, INHBB, INO80D, INPP5F, INSC, INSIG1, IPCEF1, IPO5, IPO7, IQCH, IQCJ, IRAG1, IRAK3, IRF6, IRS2, IST1,
ITGA6, ITGAL, ITGB1BP2, ITGB3BP, ITM2C, ITPKB, ITPR2, ITSN2, JADE1, JAG2, JAK1, JAKMIP1, JAKMIP3, JCAD, JPH2, JRK, KALRN, KANSL3, KATNAL1, KATNIP, KBTBD13, KBTBD8, KCMF1, KCNA1, KCNG3,
KCNH1, KCNH8, KCNIP2, KCNJ2, KCNJ3, KCNJ6, KCNN3, KCNQ3, KCNS1, KCNT2, KCTD20, KCTD3, KCTD6, KDM2B, KIAA1143, KIAA1549, KIAA1671, KIF16B, KIF3A, KIR2DS1, KIR2DS2, KIR2DS3, KIR2DS4, KIR2DS5, KIR3DS1,
KIRREL2, KIT, KLF12, KLF13, KLHL12, KLHL15, KLHL2, KLHL23, KLHL25, KLHL31, KLHL42, KLHL9, KLK7, KMT5B, KPNA1, KPNA4, KPNA6, KRABD1, KRAS, KREMEN1, KRT10, KRT20, KRT38, KRT77, KRT79,
KRT80, KRTCAP3, KSR1, KSR2, KY, L3MBTL1, L3MBTL4, LAMC1, LAMP3, LAMTOR1, LAPTM4A, LARP4B, LBH, LCLAT1, LDAH, LDLRAD3, LEAP2, LEMD3, LGALS8, LGI3, LGSN, LIMS1, LIN28B, LINC01465, LINGO4,
LIPG, LMAN1, LMO7, LMTK2, LONRF2, LPGAT1, LPIN2, LPIN3, LPP, LRATD1, LRATD2, LRP2, LRP4, LRP6, LRP8, LRRC58, LRRC75A, LRRC8C, LRRK2, LRRTM4, LRTM2, LSM11, LSMEM1, LTB4R, LUC7L3,
LUZP1, LY6G5C, LY6K, LY75-CD302, LYPD1, LYPD6, LYRM2, LYZ, MAF, MAFB, MAP3K1, MAP3K2, MAP3K6, MAP4K3, MAP4K4, MAP6, MAPDA, MAPK6, MARK1, MASP1, MAST4, MAT2A, MBD4, MBD5, MBNL3,
MBTPS2, MCM9, MCMDC2, MCTP2, MCTS1, MCUR1, MDFIC, MDM2, MECR, MED12L, MED13L, MEF2C, MEIOC, MET, METAP2, MEX3A, MFAP3, MFAP3L, MFSD8, MGA, MGAT4A, MIB1, MID1IP1, MID2, MIEF1,
MIER1, MIER3, MIGA1, MINAR1, MINK1, MIS12, MMAA, MMS22L, MMUT, MOB3B, MOCS1, MOG, MOGS, MORC4, MOSPD1, MPEG1, MPPE1, MPV17, MRAP2, MRGPRX2, MRI1, MRPL19, MRPL27, MRPL50, MRPS11,
MRPS14, MRPS25, MRPS35, MRS2, MRTFB, MS4A15, MSANTD4, MSR1, MSX1, MTFR1, MTMR12, MTMR2, MTMR3, MTPN, MTR, MTRNR2L1, MTURN, MTX3, MUC20, MUC21, MXD4, MYL4, MYL9, MYLK3, MYNN,
MYO16, MYO5A, MYO6, MYOM3, MYT1L, N4BP1, N4BP2L1, N4BP3, NADK2, NANOS1, NANP, NCAM2, NCBP3, NCKAP5, NCOA3, NCOA5, NCOA7, NDN, NDRG3, NDST2, NDUFA11, NDUFAF5, NEDD4L, NEDD9, NEFL,
NELL2, NET1, NETO1, NEXMIF, NFASC, NFAT5, NFATC1, NFE2L1, NFIA, NFYA, NHERF2, NHLRC2, NIBAN1, NIFK, NIN, NIPAL3, NKAIN3, NKD1, NKX2-1, NLRP1, NLRP8, NMNAT2, NMT2, NNAT, NOL9,
NOP58, NOVA1, NPAP1, NPAS2, NPHS1, NQO1, NR2C2, NR2E3, NRAS, NREP, NRG1, NRG4, NRL, NRP1, NRSN2, NSD1, NT5DC1, NT5DC3, NTN1, NTNG1, NTRK2, NTS, NUCB1, NUCKS1, NUDT11,
NUDT16, NUDT3, NUFIP1, NUMB, NWD1, NXN, NXNL2, NXPH2, NYNRIN, OAF, OAS2, OAS3, OGA, OLA1, OLFML2A, OLR1, ONECUT2, OPRK1, ORAI2, ORC2, ORC4, ORC5, OSBPL3, OSBPL6, OTUD1,
OTUD6B, P2RY14, P2RY2, P4HA2, PABIR3, PABPC1L2A, PABPC4L, PABPC5, PADI1, PAFAH1B1, PAFAH1B2, PAG1, PAIP2B, PAK6-AS1, PALM2AKAP2, PAN3, PAQR4, PAQR5, PARD6G, PARG, PARP11, PARVA, PATJ, PBK, PBOV1,
PBX1, PCARE, PCDH11X, PCDH11Y, PCGF3, PCLO, PCMTD1, PCMTD2, PCSK5, PDCD2, PDE6G, PDHA1, PDIA2, PDIA3, PDILT, PDK4, PDPK1, PDSS1, PDZD11, PELI2, PEX14, PEX19, PEX5L, PGAM4, PGAP1,
PGGT1B, PGM2, PGM2L1, PGM3, PHACTR2, PHC1, PHF12, PHF19, PHF2, PHF24, PHF6, PHKB, PI15, PI4K2B, PIF1, PIGK, PIGN, PIK3C2B, PIK3CD, PIN4, PKHD1, PLA2G12A, PLAC4, PLAC8, PLAG1,
PLCB3, PLEK, PLEK2, PLEKHA1, PLEKHA8, PLEKHG1, PLLP, PLPP6, PLRG1, PLXNA4, PM20D2, PMP2, PNN, PNP, POGZ, POLH, POLR1D, POLR1F, POLR2J3, POLR3G, POP4, POPDC1, POU2F1, POU6F1, PPARA,
PPEF1, PPFIBP1, PPHLN1, PPIL6, PPIP5K1, PPIP5K2, PPM1A, PPM1E, PPM1M, PPP1R12B, PPP1R17, PPP1R2, PPP1R3B, PPP1R9A, PPP2R2C, PPP2R5E, PPP4R1, PPP6C, PRDM16, PRDM2, PREB, PRELID2, PREX1, PRG4, PRICKLE2,
PRKAB2, PRKACB, PRKCE, PRKD3, PRKG1, PRKN, PRLR, PRM1, PRMT2, PRMT8, PROS1, PROSER1, PRPF40A, PRR23B, PRRC1, PRRC2B, PRRC2C, PRRG1, PRRG4, PRRX1, PRSS23, PRTG, PRUNE2, PRX, PSAPL1,
PSD3, PSEN1, PSIP1, PSMA6, PSMD8, PSMD9, PSTK, PTAR1, PTGDR2, PTGR3, PTGS1, PTK2, PTP4A1, PTPDC1, PTPN11, PTPN7, PTPRB, PTPRE, PTPRN2, PTPRR, PURB, PURG, PYHIN1, QKI, QTRT2,
R3HCC1L, RAB11A, RAB11FIP2, RAB11FIP4, RAB14, RAB1A, RAB30, RAB33B, RAB36, RAB37, RAB3B, RAB3D, RAB3IP, RAB40C, RAB41, RAB6A, RAB6B, RAB6C, RABL3, RAD51B, RALGAPA2, RALY, RAP2B, RAPGEF5, RAPGEF6,
RASAL2, RASGRP1, RASL11B, RASSF3, RASSF5, RBAK, RBBP4, RBM12, RBM33, RBM4, RBM41, RBMX2, RBPJ, RCN1, RCOR3, RDH11, RECQL5, REEP5, REG4, RELA, REPS2, REV1, REXO1L1P, RFFL, RFX3,
RFX5, RFXAP, RGL1, RGL2, RGPD3, RGPD4, RGPD5, RGPD6, RGPD8, RGS12, RGS16, RGS6, RGS7BP, RHOF, RHOQ, RICTOR, RIDA, RIMOC1, RIMS1, RIMS3, RIOK2, RIT1, RLIM, RMDN1, RMND5A,
RND3, RNF125, RNF144A, RNF152, RNF170, RNF182, RNF19B, RNF2, RNF213, RNF224, RNF38, RNF43, RNFT1, RNFT2, ROCK1, ROCK2, RORA, RPAP3, RPF1, RPL22, RPL27A, RPL36A, RPRD2, RPS10-NUDT3, RPS6KA4,
RPS6KB1, RPS6KL1, RRM2B, RRP15, RSBN1, RSPO3, RTF1, RTL6, RUFY3, RUMY1, RUMY2, RUMY4, RWDD4, S100A10, S100A7A, S1PR3, SAA2, SACK1D, SACK1G, SAMD12, SAMD4A, SAMD5, SAMD8, SANBR, SASH1,
SC5D, SCN4B, SCRN1, SDC2, SEC22C, SEC62, SELE, SELENOT, SELP, SENP5, SEPTIN12, SERINC5, SERPINA1, SERPINA10, SERPINB13, SERPINF2, SESTD1, SET, SETBP1, SETD7, SF3A1, SFRP1, SFTPA1, SFTPA2, SFXN1,
SFXN3, SGCD, SGK2, SGK3, SGMS2, SGPL1, SGPP1, SH2D1B, SH3BP2, SH3D19, SH3GLB1, SH3PXD2A, SH3PXD2B, SH3TC2, SHC1, SHC3, SHISA9, SHPK, SIAH3, SIRT5, SIX4, SKA3, SKAP2, SKI, SKIDA1,
SLAIN2, SLC12A1, SLC12A6, SLC13A3, SLC16A1, SLC16A10, SLC16A7, SLC17A3, SLC18A2, SLC19A1, SLC24A1, SLC24A2, SLC25A10, SLC25A17, SLC25A23, SLC25A44, SLC26A2, SLC26A7, SLC26A9, SLC27A3, SLC2A13, SLC2A5, SLC30A10, SLC30A7, SLC30A8,
SLC34A1, SLC35A5, SLC35B4, SLC35C1, SLC35E1, SLC35F3, SLC35F6, SLC37A2, SLC38A12, SLC39A6, SLC39A8, SLC44A1, SLC46A1, SLC47A1, SLC4A7, SLC4A8, SLC5A3, SLC66A3, SLC6A1, SLC6A14, SLC6A20, SLC6A6, SLC7A1, SLC9A6, SLFN5,
SMAD1, SMAD2, SMAD3, SMAD4, SMAD6, SMARCA5, SMC4, SMCHD1, SMCO3, SMIM12, SNAP25, SNAP91, SNCA, SNRNP48, SNRPE, SNX1, SNX13, SNX19, SNX30, SNX33, SNX4, SNX9, SOFU1, SORT1, SOX11,
SOX5, SOX7, SP1, SP140L, SPAG1, SPAG16, SPAG9, SPART, SPATA13, SPATS2L, SPINK13, SPINT1, SPPL2B, SPRING1, SPRR1B, SPRR4, SPRY3, SPRYD4, SPSB1, SPTB, SPTBN1, SPTSSB, SRBD1, SREK1IP1, SRM,
SRP72, SRRM3, SRRM4, SRSF6, SS18L1, SSR1, SSR3, ST3GAL5, ST6GAL1, STAMBP, STARD8, STAT4, STAU2, STBD1, STIM2, STIMATE, STK10, STK17B, STK3, STK35, STK38, STK38L, STK4, STMN1, STMP1,
STOML1, STPG4, STRADB, STRBP, STRIP2, STRN, STX1B, STX6, STXBP5L, SUFU, SULF1, SURF6, SV2B, SVOPL, SWAP70, SYAP1, SYN1, SYNDIG1, SYNGR1, SYNJ2, SYNJ2BP, SYNPO, SYNPO2L, SYP, SYT1,
SYT12, SYT13, SYT2, SYT9, SZT2, TAB3, TAF4B, TAF5L, TAFA1, TAFA3, TAGAP, TANC1, TAOK1, TAT, TBC1D30, TBC1D9, TBP, TCAF1, TCF21, TDRKH, TEAD1, TENT4B, TENT5A, TERF1, TESMIN,
TET2, TEX15, TEX261, TFB1M, TFCP2L1, TFDP1, TFDP3, TFE3, TFRC, TGFBR1, THAP3, THEMIS, TIMCC, TIMELESS, TIMM10B, TIMM22, TIPRL, TJP1, TJP2, TK2, TLCD5, TLE3, TLN2, TLR10, TLR4,
TM4SF18, TMEM107, TMEM117, TMEM120A, TMEM120B, TMEM121B, TMEM132B, TMEM132C, TMEM132D, TMEM164, TMEM167A, TMEM167B, TMEM17, TMEM202, TMEM215, TMEM217, TMEM242, TMEM245, TMEM25, TMEM252, TMEM260, TMEM263, TMEM33, TMEM41A, TMEM45B,
TMEM50B, TMEM53, TMEM60, TMEM63C, TMEM70, TMLHE, TMOD2, TMOD3, TMPO, TMPRSS11BNL, TMTC1, TMTC3, TNFRSF10A, TNFSF4, TNFSF8, TNKS, TNRC6B, TNRC6C, TOMM22, TOR1AIP2, TOX, TOX3, TP53, TP53INP1, TP63,
TPCN1, TPD52, TPK1, TPM1, TPM3, TPR, TPRG1L, TRA2B, TRAPPC1, TREML2, TRIM13, TRIM14, TRIM35, TRIM38, TRIM5, TRIM6, TRIM62, TRIM66, TRIM7, TRIT1, TRMT5, TRMT9B, TRPC4AP, TRPM7, TSC1,
TSG101, TSPAN11, TSPAN3, TSPAN33, TTBK2, TTC7A, TTN, TUB, TUBD1, TULP4, TUSC2, TWF1, UBA6, UBASH3B, UBE2D1, UBE2K, UBE2QL1, UBN1, UBR2, UBR3, UBR7, UBXN2A, UBXN2B, UCHL5, UFM1,
UHMK1, UNC5C, UPF2, UQCRB, USB1, USF3, USP12, USP14, USP22, USP24, USP3, USP40, USP45, USP46, USP48, USP51, UTP25, UTRN, VANGL1, VAPA, VAT1L, VCAN, VCPIP1, VEGFB, VEZF1,
VEZT, VMA21, VN1R1, VPS13A, VPS13B, VPS36, VRK3, VSIG4, VXN, WASF3, WDFY1, WDFY2, WDR33, WDR35, WDR36, WDR4, WDR72, WIPF1, WNK1, WNT4, WNT7B, WRN, WSCD2, WTAP, XPNPEP2,
XPNPEP3, XPR1, XRRA1, XYLT1, YAF2, YEATS2, YIPF6, YLPM1, YPEL4, YTHDC1, YWHAE, YWHAG, YY2, ZBTB14, ZBTB21, ZBTB34, ZBTB44, ZBTB45, ZBTB46, ZBTB8B, ZC3H12B, ZC3H12C, ZC3H12D, ZC3H15, ZCCHC12,
ZCCHC18, ZDBF2, ZDHHC11, ZDHHC15, ZDHHC16, ZDHHC3, ZEB1, ZFAND5, ZFHX3, ZFHX4, ZFP82, ZFP91, ZFX, ZFYVE28, ZHX2, ZKSCAN3, ZKSCAN7, ZMAT3, ZMAT4, ZMYM4, ZMYM5, ZMYM6, ZNF107, ZNF132, ZNF148,
ZNF174, ZNF20, ZNF202, ZNF207, ZNF208, ZNF215, ZNF248, ZNF264, ZNF273, ZNF326, ZNF329, ZNF343, ZNF37A, ZNF398, ZNF407, ZNF414, ZNF430, ZNF445, ZNF491, ZNF493, ZNF519, ZNF530, ZNF546, ZNF555, ZNF558,
ZNF561, ZNF562, ZNF564, ZNF569, ZNF577, ZNF589, ZNF594, ZNF596, ZNF605, ZNF607, ZNF608, ZNF619, ZNF621, ZNF623, ZNF641, ZNF644, ZNF652, ZNF655, ZNF662, ZNF677, ZNF684, ZNF69, ZNF704, ZNF706, ZNF714,
ZNF716, ZNF721, ZNF740, ZNF75D, ZNF776, ZNF780A, ZNF780B, ZNF781, ZNF792, ZNF793, ZNF81, ZNF84, ZNF853, ZNF92, ZSCAN25, ZSCAN29, ZSCAN5B, ZXDB, ZXDC, ZYG11B
